GO term: dendritic shaft
Species: Xenopus tropicalis
Database: Gene Ontology annotations
Description: Cylindric portion of the dendrite, directly stemming from the perikaryon, and carrying the dendritic spines.
Identifier: GO:0043198
Parent terms: is a cellular anatomical structure; part of dendrite
Aspect: cellular component
Evidence codes: IBA biological aspect of ancestor

Genes annotated directly (1):
- sez6 (seizure related 6 homolog): is active in, IBA
